PMC7825356-8844261.f3.docx-183-ZNF653 ZNF653
Homo sapiens, Enrichr library Rummagene transcription factors

Study: PMC7825356
Set type: gene sets mined from supplementary tables of open-access papers
Resource: https://rummagene.com/

Genes (48):
- ACP5 (acid phosphatase 5, tartrate resistant)
- BEST2 (bestrophin 2)
- CACNA1A (calcium voltage-gated channel subunit alpha1 A)
- CNN1 (calponin 1)
- DAND5 (DAN domain BMP antagonist family member 5)
- DHPS (deoxyhypusine synthase)
- DNASE2 (deoxyribonuclease 2, lysosomal)
- ECSIT (ECSIT signaling integrator)
- ELOF1 (elongation factor 1)
- GCDH (glutaryl-CoA dehydrogenase)
- GNG14 (G protein subunit gamma 14)
- HOOK2 (hook microtubule tethering protein 2)
- IER2 (immediate early response 2)
- KLF1 (KLF transcription factor 1)
- LYL1 (LYL1 basic helix-loop-helix family member)
- MAN2B1 (mannosidase alpha class 2B member 1)
- MAST1 (microtubule associated serine/threonine kinase 1)
- MRI1 (methylthioribose-1-phosphate isomerase 1)
- NACC1 (nucleus accumbens associated 1)
- NANOS3 (nanos C2HC-type zinc finger 3)
- NFIX (nuclear factor I X)
- PRDX2 (peroxiredoxin 2)
- RAD23A (RAD23 nucleotide excision repair protein A)
- RTBDN (retbindin)
- SYCE2 (synaptonemal complex central element protein 2)
- TNPO2 (transportin 2)
- TRMT1 (tRNA methyltransferase 1)
- WDR83 (WD repeat domain 83)
- WDR83OS (WD repeat domain 83 opposite strand)
- YJU2B (YJU2 splicing factor homolog B)
- ZNF117 (zinc finger protein 117)
- ZNF124 (zinc finger protein 124)
- ZNF136 (zinc finger protein 136)
- ZNF333 (zinc finger protein 333)
- ZNF490 (zinc finger protein 490)
- ZNF595 (zinc finger protein 595)
- ZNF670 (zinc finger protein 670)
- ZNF708 (zinc finger protein 708)
- ZNF709 (zinc finger protein 709)
- ZNF716 (zinc finger protein 716)
- ZNF718 (zinc finger protein 718)
- ZNF726 (zinc finger protein 726)
- ZNF728 (zinc finger protein 728)
- ZNF732 (zinc finger protein 732)
- ZNF791 (zinc finger protein 791)
- ZNF878 (zinc finger protein 878)
- ZNF90 (zinc finger protein 90)
- ZSWIM4 (zinc finger SWIM-type containing 4)
